RP11-767N6.7
Homo sapiens, miEAA, NPInter mature

microRNAs (3):
hsa-miR-452-3p, hsa-miR-106a-3p, hsa-miR-138-2-3p
